Organism: Homo sapiens
Source: ChEA3 tissue library, muscle
Content: genes co-expressed with the factor in samples of this tissue

Co-expressed genes (299):
BCL9, TRIM24, GNAS, ARID1A, PPP1R13B, CXXC4, ZMYM3, NUDT4, MYOCD, PKP2, DNAJC6, LSM14A, ATP1B2, TAB2, RBPMS2, ADNP, ACVR1B, ATP11A, CYFIP2, RNF44, ARHGAP42, ZNF764, RP11-415I12.2, DENND5B, LAPTM4B,
NCOA6, KIF26B, CADPS, MEF2A, HCN4, JUP, PRICKLE1, DAB1, KCNC3, MARK1, RAB3IP, FIGN, VANGL2, GATA4, PHC1, ENTREP1, PROSER1, TBX20, SEC61A2, GGA2, CACNB2, SAP130, ATP5F1B, FAM241B, ZC4H2,
NEBL, ST6GAL1, TDRP, ISOC1, MACROH2A1, SPSB4, ANP32A, WBP11, DPP3P2, SMYD1, CCDC160, GRIP1, PTPRD, STRBP, MPPED2, PPP1R14C, RUNX1T1, NLGN3, PHC1P1, CUX2, PBX2, GCNT2, RBPMS, SMG7, HSPB7,
EPB41L3, CTNND2, SALL2, MTUS2, KCNN2, FGD6, PRDM11, NOL4L, NREP, LARP1, BAZ2A, FXYD6, RBM20, MEX3A, ATXN7L3B, FHOD3, ERC2, SCAF4, POPDC1, SORBS2, SETD5, CACNA2D2, ZNF608, TBX5, BMP7,
CABLES2, AUTS2, RYR2, SIPA1L2, SPHKAP, RP11-549A6.1, ZBTB39, ZMAT4, RNF38, SCMH1, MAPK4, PCDH7, CCNJL, TSPAN18, KIF21A, TJP1, MATCAP2, SLC30A3, EP300, S1PR1, CNOT11, LRFN1, RASL11B, HID1, ZNF827,
USP51, IGF2BP1, LGR4, ATP1A1, C16orf96, SNAP91, NLK, RPRD2, BMP5, ADGRL1, AKIRIN1, DCAF7, MKRN1, TMOD1, DNAJC5G, GSE1, CHMP4C, PLEKHG4B, TPM1, HTR1B, PHF21A, CMTM4, SYN1, PATZ1, KDM3B,
RBFOX2, ASH2L, SGPP2, FBN2, FAM222B, HIC2, MYL4, SYNPO2L, LIN9, IGSF3, GFY, PLEKHA7, LRATD2, NETO1, DIPK1B, MACROH2A2, KLHDC8B, SRRM2, CXADR, CDH2, FAM78A, MAML3, GPRIN3, TECRL, BTRC,
HOOK1, TMEM121B, DNMT3A, DSP, C1orf226, ZNF664, MARK2, CIMAP3, ICA1, SALL1, PRRC2B, ADD2, OGDHL, INTS6L, PROX1, SYT9, HCFC1, KCNJ5, CTTNBP2, PRKCZ, CELSR1, ASXL3, RALYL, ZBED3, IKZF4,
PLXNA4, GAB1, KDM6A, TMEM163, AMHR2, PTH1R, ISYNA1, FGF18, ARID3B, TOX, CBX5, AL365181.1, SH3GL3, UBXN2B, ZNF384, USP42, CACNA1C, SLC16A12, KCNMB4, ERBB4, WNK1, MAGEF1, SLC8A1, FRAS1, SSBP3,
MYCN, CCDC85C, CHKA, ZNF711, POGZ, SEMA6D, FAM222A, CTPS2, KCNH2, PLN, ACTMAP, MGAT3, XPR1, GATAD2B, KCNH7, EFNB3, ZNRF3, EZR, NSUN7, EFNA1, OR5BH1P, ZCCHC3, PALM2AKAP2, ZNF467, CORIN,
INPP5J, NAA40, JPH3, UBQLN2, NFYC, TMEM200C, PCDHA8, SHROOM2, PAQR6, PLCXD3, DPY19L2P1, GJA3, ZBTB5, AFDN, TEAD3, PDK1, ERBB2, G3BP2, HNRNPD, POPDC2, CCNJ, COX6CP13, ABLIM1, XPO7, SYNPR,
PYGO2, PHF21B, ASXL1, ILDR2, ISL1, DOK6, MYBPC3, CGNL1, CDK16, PRR36, CASZ1, VWDE, FRMD4B, ETV1, SLC38A1, AIFM1, KCNIP4, EMP2, KIAA1958, CACHD1, SRF, RCOR1, TBKBP1, SLC27A6

Transcription factor: PLAGL2 (PLAG1 like zinc finger 2)
